Signature: Lung_not_cancer_Francis09_47genes
Species: Homo sapiens
Database: GeneSigDB
Description: SuppFigure 4: Supervised two-dimensional hierarchical clustering based on average linkage uncentered correlation of emphysema samples using microarray expression data of the 51 genes represented in Spira and Golpon platforms
Tissue: Lung not cancer
Study organism: Human
Platform: multiple platforms
Source paper: PMID 19723343, SuppFigure41

Genes (35):
- NRN1 (neuritin 1)
- ANKRD46 (ankyrin repeat domain 46)
- FBXO38 (F-box protein 38)
- SRP54 (signal recognition particle 54)
- CTF1 (cardiotrophin 1)
- DOCK2 (dedicator of cytokinesis 2)
- CYP21A2 (cytochrome P450 family 21 subfamily A member 2)
- PLA2G2A (phospholipase A2 group IIA)
- CDKN2A (cyclin dependent kinase inhibitor 2A)
- S100A14 (S100 calcium binding protein A14)
- COL6A3 (collagen type VI alpha 3 chain)
- TTK (TTK protein kinase)
- SDC4 (syndecan 4)
- PEX13 (peroxisomal biogenesis factor 13)
- CAMK2B (calcium/calmodulin dependent protein kinase II beta)
- KRT9 (keratin 9)
- RAB11FIP2 (RAB11 family interacting protein 2)
- SIPA1 (signal-induced proliferation-associated 1)
- TBX3 (T-box transcription factor 3)
- AK5 (adenylate kinase 5)
- HSD11B1 (hydroxysteroid 11-beta dehydrogenase 1)
- IL3RA (interleukin 3 receptor subunit alpha)
- PIGR (polymeric immunoglobulin receptor)
- SERPINF1 (serpin family F member 1)
- SAMSN1 (SAM domain, SH3 domain and nuclear localization signals 1)
- MYO10 (myosin X)
- MRPL58 (mitochondrial ribosomal protein L58)
- LAD1 (ladinin 1)
- DPP3 (dipeptidyl peptidase 3)
- SLC6A16 (solute carrier family 6 member 16)
- GFRA1 (GDNF family receptor alpha 1)
- ZNHIT6 (zinc finger HIT-type containing 6)
- ANXA13 (annexin A13)
- CDH8 (cadherin 8)
- NEDD4 (NEDD4 E3 ubiquitin protein ligase)
